extracellular matrix-cell signaling
Macaca mulatta, Gene Ontology annotations

Any process that mediates the transfer of information between the extracellular matrix and a cell.

Identifier: GO:0035426
Synonyms: cell-extracellular matrix signalling; extracellular matrix-cell signalling
Parent terms: is a cell communication; is a signaling
Aspect: biological process
Evidence codes: IEA electronic annotation

Genes annotated directly: involved in, IEA (4):
- NDP (norrin cystine knot growth factor NDP)
- LRP5 (LDL receptor related protein 5)
- FZD4 (frizzled class receptor 4)
- FER (FER tyrosine kinase)
